Organism: Homo sapiens
Source: Harmonizome dataset GO Biological Process Annotations 2025
Set type: biological process
Association: gene-biological process associations from curated gene annotations
Measurement: association by literature curation

Genes (15):
XIRP2, ARHGAP35, WASHC5, TMSB4Y, C9orf72, CXCL12, WAS, CSF3, PIK3CA, VIL1, BRK1, NAA80, RDX, HAX1, INPPL1

Gene list: regulation of actin filament organization
Link: http://amigo.geneontology.org/amigo/term/GO:0110053
